Organism: Homo sapiens
Source: KEA3, PTMsigDB library
Content: substrates from PTMsigDB

Substrates (5):
- INCENP (inner centromere protein)
- NFKBIA (NFKB inhibitor alpha)
- BIRC5 (baculoviral IAP repeat containing 5)
- H3C1 (H3 clustered histone 1)
- TACC1 (transforming acidic coiled-coil containing protein 1)

Kinase: AURKC (aurora kinase C)
